# mmu-miR-547

Organism: Mus musculus
Source: Enrichr library TargetScan microRNA 2017
Set type: predicted targets of a microRNA
Resource: http://www.targetscan.org/

Genes (1709):
Slc7a2, Dnajc25, Dcaf7, Dclk1, Vsig1, Nxf1, Olr1, Stc1, Bloc1s6, Tmprss2, Psmf1, Smc5, Galnt16, Ankrd33b, Nek1, Slitrk4, Slc26a7, Lgr6, Mbnl3, Fam167a, Palmd, Prtg, S1pr5, Cnot4, Pcdh7,
Pkig, Akap6, Mbtd1, Pigz, Sdc2, Rapgef3, Mfge8, C5ORF47, Tenm1, Ca5b, Gpc6, Trub1, Gata4, Efnb2, Setd3, Wdr62, Gpc4, Hycc2, Myh9, P2RY11, Lrp6, Padi2, Flg, Slc40a1, Csnk1g1,
Bcl7a, Zfp655, Edem1, Mllt3, Ppp1r13b, Vdr, Gpr155, Lcorl, Emp2, Adam29, Patj, Mcu, Isca1, ZNF25, Srsf12, Ap3s1, Gfra1, Syap1, Ppm1e, Gpr173, Mtdh, Dsc2, Mfap3, Paip1, Rtn4,
Sorbs2, Apool, LINC00598, Klf5, Zc2hc1a, Slc16a2, Irs1, Chmp1a, Tmem132c, Tmem229a, Hdx, Rnft1, Timp2, Col9a1, St7l, Gnai1, Dtna, Fras1, Zfp618, FCRL4, Adamts9, Sptbn1, Reck, Stk38l, Riok3,
Hp1bp3, Ap1ar, Rims4, Slco4c1, Hnrnph3, Pak5, Rgs9bp, Mia2, Mamdc4, Rtl3, Prkcd, Rock1, Tmem182, Zmat3, Sh2d1a, Slc26a4, A1cf, TVP23C-CDRT4, Syn3, Tfdp2, Pla2g4f, Bcl2l11, Ift88, Ndfip2, Sh3d19,
Pik3r1, ADH1B, Map9, KIAA0355, Prune1, Id4, Acot13, Mbl2, Grk3, ZNF274, Me1, Dnajc3, Fgf9, Slc2a4, Rasal2, Abhd3, Spock2, Pcdha2, Maml1, Pcdha12, Tmem245, BAGE4, Lin28b, Slc26a9, Tra2b,
Ehd2, BAGE3, Rap1gap2, DNAJC25-GNG10, Ikzf2, Acvr1c, H1f7, Dnajc14, Klk10, Dusp6, Serinc5, Sh3rf3, St8sia4, Plxnc1, Zeb2, Chd9, Slc17a6, Hps6, Pbx1, Mtf2, Trim13, Hspa12a, Zfhx4, Pard3b, Lpcat2,
Tmem151b, Csrnp3, Wdr41, Ubash3b, Aak1, Antxr2, Nhlrc3, Appbp2, Kpna1, Tmem97, Cxcr5, KIAA1324, Slc38a4, Ago2, Tor3a, Sh3bgrl2, Hif1an, Cngb3, Lrrc34, Sox6, Klhl7, Alg2, Akap13, Sema5a, Ky,
Dr1, Terf1, Pnma5, Cd164, Epha4, Mier3, G3bp1, Crebbp, Megf9, Crebrf, St8sia3, Grm5, Nrl, MAGEC1, Slc44a1, PYDC1, Prdm15, Ttr, Bdkrb2, Hgsnat, Nek9, Mdfic, Rbm41, Cav1, KIAA0408,
Snap29, Cpeb4, Pde8b, Foxk2, Nrxn1, Sertad2, Mtcl3, Pde12, Ptgdr, Rnf180, Skida1, Col14a1, Trappc2, Lpp, Dcaf12l1, Ammecr1l, Lepr, Ddhd1, Zdhhc8, Minpp1, Pafah1b1, Mtus1, Prkrip1, Vax1, Lmf2,
Man1a2, Pcsk1, Capn7, Gng4, Tspyl1, Cog5, Gzf1, Srpx2, Zcchc24, Map3k1, Poli, Oxsr1, Hunk, Minar1, Mmut, Rmnd5a, C22ORF46, Nr3c1, Unk, Fyco1, Rufy3, Tmem165, Plcb2, Cpne3, Rab27b, Tsc22d3,
Arhgef2, Bend3, Cdkn1c, Mtus2, Tlnrd1, Otud3, Nqo1, Reep4, Glce, Esyt2, Col4a1, Gria4, Polr3b, Zfp410, Ces1g, Ppp2r1b, Sbds, Rnf169, Prdm1, Insyn2b, Lyrm4, Specc1l, Nufip2, Ubl3, Slc7a6,
Rara, C1ORF141, Cys1, Ptar1, Chtop, Gosr1, Slc39a10, Vamp7, CAPN14, Arl13b, Bdnf, Tmtc1, Vti1a, Reep2, L3mbtl3, Fmo1, Ptp4a1, Washc4, Ubtd2, Rab31, Scarb2, Tmem109, Arnt, Pcdha6, Rala,
Ddah1, Pdk1, Ids, Coro1b, Sav1, Atxn7l1, Wdhd1, Sptb, Rmdn2, ADH1A, Synj1, Rars1, Zbtb8os, Sypl2, Dock3, Reep5, Ccdc6, Anxa6, Nfatc1, Cstf1, Lmod1, Zfp202, Tln2, Fgf7, Epha3,
Ralgapa1, Asxl1, Fnbp1, Kif14, Olfml2a, Tns1, Smc2, Angptl1, Mpp3, Itpripl2, Aco1, Zic1, Kars1, Ptgfrn, Pygo2, Tmf1, Rapgef5, Dmxl2, Trmt5, Tgfbr1, Gbf1, Csmd2, Slc25a26, Tbx22, Ubp1,
Actr3, Lrp2, Ahr, Csgalnact1, Nhlrc2, Golga1, Socs5, BAGE2, Cdrt4, Nek2, Trim68, Atl1, Ciao3, Stum, Rhoa, Cbx1, Dcun1d1, Scn3a, C4ORF46, Camkmt, Gpm6b, Rras2, Sh3pxd2b, Nhs, Slc45a3,
Pou3f2, Srrm4, Ube2g1, Ube2q1, B3gnt5, Ap4e1, Ubap2, Gad2, Tgfbr2, Hoxc13, Zcchc14, Wdr44, Zmym2, Copb1, Csgalnact2, Tapt1, Dync1li1, Mylk4, Carf, Serpinh1, Arhgap24, Rfesd, CYP3A7, Fam91a1, Klf12,
Ncam1, Ptchd1, Fcgr2b, Mbp, Kif3b, Nlgn3, Prune2, Adhfe1, Nsd2, Irag1, Ube2b, KIAA0368, Atad2, Dnaja3, Neto1, Phip, Uhmk1, Kcnj3, Dixdc1, Cbfa2t2, Fgf13, Dnajb7, Psmd5, Gja3, Pik3c2a,
Epb41l4b, Ube2h, Tes, Elp5, Chic1, Enpp7, Kalrn, Strn, Tulp4, C11ORF58, Tmem100, Myo19, Gfer, Fbxl5, ZNF275, Scn2a, Esrrg, Dnajc24, Ulk2, Gng10, Jmjd8, Ube2l6, Slk, Ctcf, ZNF324,
Calb2, Rrp1b, Gria1, Six1, Msr1, Lpgat1, Kmt5a, Prkar2a, Wtip, Tmem237, Mdh1, Tnni3k, Ccdc148, Bmx, Dido1, Pgap1, Etv3l, Gabrg2, Lypd3, Ca12, Pirt, Slc30a4, Ccdc91, Krt27, Lpar4,
Cryzl1, Dcdc5, Nucks1, ZSCAN31, Ccn4, Clrn1, Ppm1f, Jade3, Clock, Pou2f3, Srp72, Flg2, Rpia, Grb10, Zfhx3, Vps37a, Hcfc2, Kif11, Kel, Csrnp1, Exoc5, G6pdx, Kcnh1, Mmp14, Arhgef17,
Rps6kl1, AW554918, Auh, Ptpn5, Pgr, Patl1, Slc4a7, Pdcd2, ZSCAN16, Enah, Hs2st1, Gpatch11, Ppp2ca, Wdr36, Pkd2, Scn8a, Son, Gabra4, Prpf40a, Sepsecs, Cib2, Foxo3, Abhd5, Mbnl2, Ccdc120,
Etfrf1, Qser1, Slc1a3, Pou2f1, Mindy2, Acsl1, Cptp, Hoxb13, Dusp3, Ablim2, Vps4b, Fam168b, Chst8, Rbfox2, Slc26a2, Vamp4, Cd47, Pxdn, Dennd5b, Hspb7, Pcnp, Npepps, Amer1, Katnal1, Magef1,
Eif5a2, Ssr2, Nptxr, Dcaf8, Pappa, Vstm4, Gnao1, Plcl1, Zfp385b, Map2k4, Src, ZNF251, Pds5a, Cdc25a, Creb3l3, Adcy1, Hlf, Bicral, Elmod2, Dcaf17, Dpp10, Hells, Pou2f2, Lifr, Yes1,
Rptn, Aldh1a2, C8ORF46, Rgs5, Scn2b, Rell1, Kcnj13, Klhl5, Frem2, Ranbp3l, Smim12, Kcnj15, Calml4, Mal2, Micu3, Zfp148, Creld1, Tanc1, Gpr85, Kcnq3, Myoz2, Eme1, Pnrc1, Magea5, Tc2n,
Itga1, Mpzl2, Fkbp4, Rbm24, Spopl, Bnc2, Sptlc2, Hs6st3, Mbd4, Rrbp1, Runx1t1, Txnl1, Rcc2, Kmt2a, Ctns, Uprt, Lrriq3, Tent4a, Sox7, Galnt3, Kif26a, Ccdc88a, Hnrnpab, Brwd3, Map7,
Klhl24, Syt1, Tbc1d22a, C19ORF18, Gcc2, Ppat, Ano1, Slc6a2, Tcaf1, Kcmf1, Epb41l5, C14ORF28, Arhgef38, Mpped2, Prkcb, Cnksr2, Ctdspl, Prrx1, Pcdha3, Amotl1, Slc30a6, C5ORF24, Tspyl5, Tfap2b, Fbxo11,
Ric3, Gnb1, Ssx2ip, Sftpb, Gpr156, Zbtb34, Slc7a6os, Gramd1c, Celf2, Rab3gap1, Pter, Wsb1, Enpep, Osbpl11, Plcg1, Pdzd2, CLLU1, ISY1-RAB43, Sstr2, Pigo, Pet117, Cybrd1, Dnajc5g, Pde11a, Pkp1,
Kcnk2, Cftr, Cbx5, H6pd, Mcm9, Nuak1, Ctxn3, Med12l, Pcdh1, Fundc2, Oaz2, Ogn, Adamts2, Zbtb5, Atat1, Ankfy1, Kcnn3, Polr3a, Agfg2, Abcc9, Srsf6, Actr2, Dock10, Tacc1, Ret,
Podxl, Atrn, Zdhhc3, Prrg1, CYP3A4, Arhgap5, Dpyd, Tanc2, Ggact, Cttnbp2nl, Samd12, Kcnma1, Efna3, Csrp2, Mtf1, Klf15, Luzp1, Fnip2, Col1a1, Efnb1, Bpnt2, Ncbp3, Zic4, Cast, Atp6v1c2,
Akr1d1, Spag9, Cd59a, Atp8b2, Zfp329, Pdcd6ip, Map4k4, Phf19, Slamf7, Esr1, Tle3, Lrch2, Stmnd1, Snip1, Prps2, Hipk2, Onecut2, Ube2d2a, Clvs1, Ganc, Cdc14a, Wasf3, ZNF135, Zdhhc21, Ly6e,
Ppfia2, Dnajc5, Pcdha8, Lrch4, Agfg1, Rap1gds1, Smchd1, Mafb, Bace1, Itprip, Ldb3, Pttg1ip, Golph3l, Adam12, ZNF398, Miga1, Bach2, Has2, Scel, Ppp1r12a, Pdk4, Ccdc34, Ddx54, Acsl4, Niban1,
Lrrc8c, Ccdc127, Steap2, Cd93, Rap1b, Lcp1, Urb1, Camta1, Sfxn2, Pcdha9, Ccp110, Cdc42bpa, Slc50a1, Scml1, Mfap3l, Srpra, Ro60, Utf1, Htr1d, Pdgfrb, Sulf1, Dcx, Naa15, Spata20, Rit2,
Zfyve16, Exph5, Trim58, Mpo, Hdgf, Dvl2, Tmed2, Pip4p1, Adar, Cep85l, Sclt1, Sir2l1, Ccdc141, Ak5, Fbxl20, Xpo4, Unc5c, L3mbtl1, Dynlt2b, Lsm11, Rasa1, Tmem179b, Cntn3, Fbxo45, Hddc3,
Tmem150a, Hic2, Nipsnap2, Snx25, Btg2, Rassf5, Htr2b, PPAN-P2RY11, Ccnt2, Mospd1, Ube2e3, Gda, Arf6, Ppp2r5c, Msl2, Zc3h12b, Efcab5, Ptpn13, Nampt, Zfp385a, Yaf2, FCGR1A, Mocs1, Chrna2, Lum,
Lrit3, Tbc1d5, Pcdh9, Zfp652, Atp7a, Zfp106, Tmem185b, Snx18, Bag1, Tlr7, Mdga1, Ndst1, Zfp91, Lamp1, Adtrp, Adam9, Tmem127, Fam13c, Rbm25, Htt, Fezf2, Colgalt2, Nhsl1, Slc25a10, Snx30,
Zswim6, Glt8d1, Stard7, Dmrtc1b, Cers6, Plagl2, Erich3, Dyrk1a, Nlgn2, Btrc, Myo1c, Golm2, Sntb2, Pnpla5, Pou4f2, Tcea1, Or51e2, Abce1, Fut9, Serp1, Fcrl5, Frem1, Myrf, Stat6, Fmn1,
KIAA0825, Grip1, Clmp, Dlg2, Mcam, Robo2, Tle4, Aff3, Spred1, Diaph1, Pnma2, Klf3, Lrrtm1, Tbca, Pik3r3, Btbd7, Rabgef1, Masp1, Cyp1b1, Il18bp, Trps1, Pdia6, Krit1, Tbc1d24, ZNF324B,
Pcdha5, Tnpo1, Igf1, Slc5a12, Asic1, Pfkfb2, Sgip1, Osbpl3, Megf11, Abhd2, Gdap2, Tek, Cldnd1, Arb2a, Cmpk2, Clxn, Tnfaip1, Anks1, Emb, Nkx3-1, Dgkb, B4galt5, Xylt1, GPR89B, Ubr3,
Nkain2, Xk, Zfp36l2, F5, Sgsh, Ldlrap1, Nfx1, Clmn, Mrgprf, Mb, Clcn5, Slc38a2, Rad9a, Jmy, Mtm1, Isyna1, Nmt1, Arhgap6, C17ORF102, Rnf144a, Adcy6, Tmx3, Caprin1, Mga, Ctif,
Tnc, Akap11, SLCO1B1, Cbln1, Dsg2, Klhl1, Zfp30, Tex38, C10ORF99, Fry, Pcdh20, Dgke, Stard9, ZNF660, Pnn, Usf3, Rbm18, Plrg1, Mrs2, Kat6b, Pgp, Pabpc4l, Cdkl2, Rnf13, Cbfa2t3,
Pde3b, Cxcr2, Fyttd1, Zfp532, Smc1a, Srp19, Slc25a43, Tbx18, Alpl, Taok1, Ywhag, Opcml, Ing3, Msantd2, Arrdc4, Sema3c, Fnbp1l, Tspan33, Stard4, Ccdc43, Rnf38, Hspa13, Klf4, Tor1aip2, N4bp3,
Fibcd1, Kdm7a, Klkb1, Pptc7, Tslp, Tbx15, Zfp42, Grsf1, Gabpa, Pcsk9, Peak1, Tnrc6c, Rhot1, Crispld2, Crhbp, Ipo4, Mtmr10, Cd48, Zbtb4, Rspo1, Senp8, Artn, C11ORF87, Bbx, Hhat,
Secisbp2l, Bend4, Btla, CCDC169-SOHLH2, Rassf8, Serinc1, Baalc, B4galt1, Fads1, Insig1, Trip4, Map2k1, Slc75a1, Lypd1, Enam, C2ORF71, Emg1, Wnt4, Atp13a3, Scube2, Sohlh2, 2510039O18Rik, Adcy2, Osbpl6, Rhobtb2,
Aifm3, Bicd2, Ypel4, Pnrc2, Slc35d3, Ccdc25, Adcy5, Klhl29, Icmt, Ccdc198, Cspp1, Itgb8, Dip2b, Lrrc8b, Tnni1, Tead1, Rnls, Gpkow, Abi1, Fbxo32, Celf5, Tasp1, Spg21, Atp11c, Luc7l3,
Homer1, Cdh2, B4galnt2, Pgghg, Zfp28, Nnat, Osm, Canx, C1ORF27, Inpp5a, Cops5, Haus2, Hapln1, Slc25a21, Larp1, Spock1, Ppfia4, Rac1, Hnf1a, Pdgfc, Usp30, Cldn1, Avpr2, Dmrtc1a, Dennd4c,
Cnot6l, Hmbox1, Sos1, Thap6, Armcx2, Slc35e2, Tfam, Tor2a, Kitl, Alpk3, Prkacb, Fzd4, C10ORF90, Trim26, Gsk3b, Pigk, Pde7b, Kdelr2, ARL17A, Ube2w, Mbd2, DNAH7, Trhde, Mmp13, Sbf2,
Cyp4v3, Ttc8, Rpe, Fam8a1, Apod, Trpa1, ZNF853, Chm, Pepd, Slc7a14, Ppp3ca, Kctd12, Cd274, Map1b, Adcyap1r1, Pdpn, ZNF189, Lrrc10, Ncoa7, Trak1, Adamts6, Arpp21, Sprn, Mall, Usp31,
Ddx52, Rfc1, Sin3a, Wwtr1, Cacnb4, Foxp4, Rap2b, Anln, Pura, Hs3st5, Podn, Mdga2, Qki, Cd44, Slc30a8, Stac, Zcrb1, Stx16, L3mbtl4, Boll, Eya1, Dcaf1, Bcat1, Il2ra, Mocs2,
Creb5, Ltb4r2, Cul4a, Osgepl1, Nol3, Rimkla, Cwf19l2, Pgbd1, ADH1C, Bmpr1b, Erich1, Nudt21, Chrna1, Enpp2, Nr4a3, Nptx1, Gramd2a, Nalf2, Timcc, Lamp2, Dock9, TMEM155, Mctp2, Plekhm3, Wdr3,
Rad18, Slc5a3, Krtap5-5, Hmgn5, Pclo, Papolb, Mob1b, Pofut1, Pxn, Becn1, Tnrc6b, Kcns2, Cap1, Rcor1, Rbms3, Mreg, Rasgrp1, Zfp185, Slc2a2, Tubb1, Vav3, Rptor, Kif5c, Pld5, Prdm16,
Asph, Tfec, Slc4a1, Plxna1, FPGT-TNNI3K, Nefm, Riox2, Shc1, Usp8, Fndc3b, Col4a5, Calcr, Emsy, Naa38, Vsig10, Acsm3, Slc49a4, Pcmtd1, Retreg1, Dcp2, Iqgap1, Cnnm4, Wscd2, Ppip5k2, Cadps,
Il11, Rcbtb2, Kcne3, Plscr3, Slco3a1, Rrp8, Pcdhac1, Insr, Lrch1, Hyls1, Prrc1, Kl, Dennd10, Stxbp5l, Il18r1, Lmtk2, Abcd2, Nup50, BAGE5, Arfgef2, Ctr9, Spdya, Ddb1, Tmem59, Rab9b,
Arhgap20, Uhrf1, Prkg2, Hexim1, Asap2, Agr3, Pdp1, Gin1, Ncor1, Dennd1b, Dyrk1b, Gab1, Mtrr, Ino80d, Nr2c2, Dcun1d5, Slc10a3, Stag2, Odad2, Gnai2, Lyrm7, Slc35e1, Tln1, Thumpd1, Stxbp5,
Setd7, Qrsl1, Cmtm7, Ncald, Sema7a, Psap, Adamts5, Gpr82, Trerf1, Cib1, Smad2, Apobec4, Cdc42ep3, Map3k3, Il1f10, Tbc1d15, Psd3, Prrg4, Nell1, Hlcs, Epha10, Depdc1a, Stxbp4, Kcnc4, Raph1,
Cplx4, Dhx57, Cpeb3, Arel1, Gne, Cpeb2, Efna2, Adrb3, Taf1, Erg, Dse, Hecw2, Gpr158, Eif4e3, Cipc, Ap3m1, Zbtb44, Ssbp2, Trim2, Arhgap42, Gnrhr, Mtpn, Tmem52b, Lancl1, Map2k7,
Nfatc3, Ank, Pcdha11, Prdm10, Rcsd1, Phlda1, Rbpj, Lrrc14, Zranb2, Mxra7, Atpaf1, Nyap2, Slc22a23, Relch, Proc, Rhag, Orc4, Trim66, Tmem200a, Trmt6, Cnp, Lyve1, Plagl1, Tmem201, Gbp7,
Shisa2, Galr1, SLC35E2B, Angpt1, Ccr9, Pitpnm2, Mafg, Slc25a36, Gstz1, Zhx3, B3galnt2, Ctnnd1, Trim9, Rundc3b, Aff4, Dcun1d4, Rnf19a, Tbl1x, Chst4, Clcn7, Creb3l2, Pard6b, Cradd, Gcm1, Anks1b,
Mllt10, Vgll4, Phlpp2, Zmym4, Chrna5, Elk1, Trmt9b, Hipk1, Chd7, Rhoq, Angpt2, Pcdha1, Rap2c, Cchcr1, Hdac2, Vcpip1, Sfrp4, Kcnj2, Zfp827, Grpel1, Shroom4, C2ORF68, Prkaa2, Pdk3, Senp7,
Nfib, Fam199x, Ect2, Ppara, Snap91, Ssr3, Dlg3, Ptpdc1, Tfap2a, Afap1, Wdr26, Tcf7l2, Notch3, Myadml2, Rabl3, Clec12b, Col4a2, Ppm1b, Rassf4, Plekha3, Rab43, Crls1, Cdk6, Arhgap27, C1ORF123,
Ap1s2, Plxna4, Acer3, Cyb5b, Stmn1, Fgf2, Mkx, Mitf, Ska1, Tango2, Tshz2, Srsf7, Kat2b, Dusp22, Snx1, Nexmif, Creb1, Serpinb8, ZNF605, Rps6ka6, Cnnm1, Pola1, Gpr65, Foxn2, Ap1g1,
Mtmr2, Pik3ap1, Slc39a14, Ppp1r9a, Plekhf1, Mcmbp, Gpr55, Oxr1, Wnk1, Elavl1, Mthfr, Edar, Thbs2, Rictor, Nherf1, Map3k2, Papss2, Btbd3, Ndst3, Atp10a, Prdm6, Atg5, Nr5a2, Gask1b, Nfat5,
Fndc8, Mipol1, Pln, Mbnl1, Shroom3, Xrn1, Rnf150, Sytl5, Lrtm2, Prdm4, Mapk1, Atxn1, Pcdha10, Uggt1, Gls, St6galnac3, Crp, Sema6a, Mark2, Lamc2, Rpl10, Rtn3, Atp2b3, Ints6, Gnai3,
Zfp710, Tab1, Slc28a2, Cdk14, Hs3st4, Dctn5, Ube4b, Mtfr1, Nup58, Tmem64, Vgll3, Scrn1, Abl2, Mtmr4, Rtn4rl1, Tppp, Tmod2, Pcdha4, FCGR1B, Fgd4, Yeats2, Fignl1, Slc39a9, Arid1b, Slc8a1,
Rims3, Siah3, Col9a2, Vma21, Bcap31, Smg1, Nln, Usp46, Pcdhac2, Prdm5, Zfp365, Msh3, Polr1a, Slc20a2, Ric1, Bahd1, Pde4b, Col4a4, Fignl2, Insyn2a, Phactr4, Rtl4, Nudt19, Ndfip1, Grin2a,
Txndc17, Ppp2r5e, Ptprj, Slc2a3, Yod1, Trdn, Mkln1, Rab3b, Foxp1, Clstn3, Eomes, Trim33, Ireb2, Nrk, Postn, Btn1a1, C5ORF63, Tom1l2, Nudt16, Lca5, Ptpn14, Arid2, N4bp2l1, Slc44a5, Tmcc3,
Lypd6, S1pr3, Napb, Wasl, Derl1, Ptch1, Lpar1, Fndc3a, Neurod4, Hephl1, Cbx6, Abca13, Brcc3, Pcdha7, Phf23, Gabrg1, Tmem218, Dip2a, Slc41a1, Impg1, Scml4, Rpp14, Cdc26, Fsd1l, Lcor,
Enpp6, Dlgap2, Aff2, Marchf5, Fbxo28, Ncoa1, Afdn, Stt3a, Zfp217, Zbtb26, Gas7, Arhgap31, Mecp2, Arpp19, Slc19a2, Atp11a, Irak4, Lrp1b, Ncam2, Zfp326, Cdip1, Ankrd44, Cntn4, Sec63, Otud7b,
Edem3, Ryr3, Dnmt3b, Kcnk10, Ston1, Traf6, Sorl1, Syncrip
